Organism: Escherichia coli K-12
Source: Gene Ontology annotations
Aspect: biological process
Evidence codes: IMP mutant phenotype

Genes annotated directly (2):
- narQ (sensor histidine kinase NarQ): acts upstream of or within, IMP PMID:8501030
- narX (sensor histidine kinase NarX): acts upstream of or within, IMP PMID:9426129

GO term: cellular response to nitrite
Any process that results in a change in state or activity of a cell (in terms of movement, secretion, enzyme production, gene expression, etc.) as a result of a nitrite stimulus.
Identifier: GO:0071250
Parent terms: is a response to nitrite; is a cellular response to oxygen-containing compound; is a cellular response to reactive nitrogen species
